actin-mediated cell contraction
Canis lupus familiaris, Gene Ontology annotations

The actin filament-based process in which cytoplasmic actin filaments slide past one another resulting in contraction of all or part of the cell body.

Identifier: GO:0070252
Parent terms: is a actin filament-based movement
Child terms with annotated genes: apical constriction (2); actin-myosin filament sliding (3); cytoplasmic actin-based contraction involved in cell motility (1); cardiac muscle cell contraction (23); myofibroblast contraction (2)
Aspect: biological process
Evidence codes: ISS sequence or structural similarity

Genes annotated directly (1):
- PDPN (podoplanin): involved in, ISS

Further genes annotated to more specific terms (31):
- A0A8I3MQN7
- A0A8I3P4I4
- A0A8I3PYI8
- CACNA1D (calcium voltage-gated channel subunit alpha1 D)
- CACNA2D1 (calcium voltage-gated channel auxiliary subunit alpha2delta 1)
- CACNB2 (calcium voltage-gated channel auxiliary subunit beta 2)
- CCDC88C (coiled-coil domain containing 88C)
- DLG1 (discs large MAGUK scaffold protein 1)
- EPDR1 (ependymin related 1)
- KCNA5 (potassium voltage-gated channel subfamily A member 5)
- KCNE2 (potassium voltage-gated channel subfamily E regulatory subunit 2)
- KCNE3 (potassium voltage-gated channel subfamily E regulatory subunit 3)
- KCNE5 (potassium voltage-gated channel subfamily E regulatory subunit 5)
- KCNH2 (potassium voltage-gated channel subfamily H member 2)
- KCNJ8 (potassium inwardly rectifying channel subfamily J member 8)
- KCNQ1 (potassium voltage-gated channel subfamily Q member 1)
- LUZP1 (leucine zipper protein 1)
- MYH7 (myosin heavy chain 7)
- MYH8 (myosin heavy chain 8)
- PKP2 (plakophilin 2)
- QKI (QKI, KH domain containing RNA binding)
- SCN10A (sodium voltage-gated channel alpha subunit 10)
- SCN1A (sodium voltage-gated channel alpha subunit 1)
- SCN1B (sodium voltage-gated channel beta subunit 1)
- SCN2B (sodium voltage-gated channel beta subunit 2)
- SCN3B (sodium voltage-gated channel beta subunit 3)
- SCN5A (sodium voltage-gated channel alpha subunit 5)
- SNTA1 (syntrophin alpha 1)
- TNNC1 (troponin C1, slow skeletal and cardiac type)
- TNNT2 (troponin T2, cardiac type)
- VIL1 (villin 1)
